# UDP-galactose transmembrane transporter activity

Organism: Sus scrofa
Source: Gene Ontology annotations
Aspect: molecular function
Evidence codes: IBA biological aspect of ancestor

Enables the transfer of a UDP-galactose from one side of a membrane to the other. UDP-galactose is a substance composed of galactose in glycosidic linkage with uridine diphosphate.

Genes annotated directly (2):
- SLC35A2 (solute carrier family 35 member A2): enables, IBA
- SLC35B1 (solute carrier family 35 member B1): enables, IBA

Identifier: GO:0005459
Parent terms: is a pyrimidine nucleotide-sugar transmembrane transporter activity
